Organism: Aspergillus nidulans FGSC A4
Source: Gene Ontology annotations
Aspect: biological process
Evidence codes: IEA electronic annotation

Genes annotated directly: involved in, IEA (4):
ANIA_08276, ccr4, cpcB, ste20

Further genes annotated to more specific terms (131):
dot1 ANIA_03014 ANIA_05992 rpl16a vts1 ANIA_05640 ANIA_07554 ANIA_03669 ANIA_09123 ANIA_07714 ssdA ANIA_02973 ANIA_01635 ANIA_02717 ANIA_03451 ANIA_02252 AN7461 rat1 ANIA_06507 htz1 ANIA_01905 ANIA_00646 ANIA_07321 ANIA_10406 ANIA_06067
asf1 spt4 ANIA_04790 ANIA_04585 ANIA_04229 ANIA_07628 htaA ANIA_11052 ANIA_07492 ANIA_09116 LSM4 ANIA_06902 ANIA_06893 clrD ANIA_06638 ANIA_09469 ANIA_07298 ANIA_07474 ANIA_10010 ANIA_00282 ANIA_02751 ANIA_04617 ANIA_02278 ded1 ANIA_07748
ANIA_06244 ANIA_08845 ANIA_00874 hat1 ANIA_10043 ANIA_02153 ANIA_04862 ANIA_00767 yaf9 ANIA_06142 ANIA_05898 ANIA_10089 ANIA_00348 pan3 aof2 ANIA_06007 ANIA_01219 hdaA ANIA_04530 dhh1 cpcC pan2 ANIA_06828 ANIA_01519 ANIA_01178
ANIA_04125 AN1226 ANIA_01024 esa1 ANIA_03812 ANIA_00974 ANIA_00653 ANIA_00505 ANIA_06111 ANIA_04721 ANIA_06228 ANIA_00226 rpdA skpA ANIA_11250 dcl2 ANIA_07246 ANIA_05154 ANIA_07303 ANIA_10497 ANIA_06587 ANIA_06082 ANIA_10719 ANIA_10164 rai1
ANIA_05001 ANIA_05871 ANIA_05456 ANIA_02080 pob3 ANIA_04965 ANIA_04239 ANIA_04631 ANIA_03739 ANIA_03668 ANIA_00253 ANIA_06495 AN10449 ANIA_07665 ANIA_01504 ANIA_05694 ANIA_06695 ANIA_10228 adaB ANIA_07746 ANIA_00808 ANIA_00242 ANIA_09338 ANIA_01521 ANIA_00157
ANIA_01340 ANIA_09151 ANIA_01944 AN11873 ANIA_05643 ANIA_03657

GO term: negative regulation of gene expression
Any process that decreases the frequency, rate or extent of gene expression. Gene expression is the process in which a gene's coding sequence is converted into a mature gene product (protein or RNA).
Identifier: GO:0010629
Parent terms: is a regulation of gene expression; is a negative regulation of macromolecule biosynthetic process
Regulates: negatively regulates gene expression
Child terms with annotated genes: mRNA catabolic process (69); negative regulation of translation (17); regulatory ncRNA-mediated gene silencing (11); negative regulation of RNA splicing (2); negative regulation of gene expression, epigenetic (48); mRNA destabilization (24)
